GO term: negative regulation of cardiac muscle hypertrophy
Species: Homo sapiens
Database: Gene Ontology annotations
Description: Any process that decreases the rate, frequency or extent of the enlargement or overgrowth of all or part of the heart due to an increase in size (not length) of individual cardiac muscle fibers, without cell division.
Identifier: GO:0010614
Parent terms: is a regulation of cardiac muscle hypertrophy; is a negative regulation of muscle hypertrophy
Regulates: negatively regulates cardiac muscle hypertrophy
Child terms with annotated genes: negative regulation of cell growth involved in cardiac muscle cell development (13); negative regulation of cardiac muscle hypertrophy in response to stress (10)
Aspect: biological process
Evidence codes: IEA electronic annotation; IMP mutant phenotype; ISS sequence or structural similarity

Genes annotated directly (9):
- CAV3 (caveolin 3): involved in, IMP PMID:12847114
- GLRX3 (glutaredoxin 3): involved in, ISS
- MIR1-1 (microRNA 1-1): involved in, IMP (occurs in left ventricle myocardium) PMID:19933931; ISS
- MIR133A1 (microRNA 133a-1): involved in, ISS (occurs in cardiac muscle cell; occurs in heart left ventricle)
- MIR145 (microRNA 145): involved in, ISS
- MIR21 (microRNA 21): involved in, ISS (occurs in cardiac muscle cell)
- MLIP (muscular LMNA interacting protein): involved in, ISS
- NOTCH1 (notch receptor 1): involved in, ISS (occurs in aortic valve; happens during aortic valve morphogenesis); IEA
- P2RX4 (purinergic receptor P2X 4): involved in, IMP PMID:15130891

Genes annotated directly: involved in, ISS; IEA (4):
- SMAD4 (SMAD family member 4)
- MRGPRD (MAS related GPR family member D)
- BMP10 (bone morphogenetic protein 10)
- RGS2 (regulator of G protein signaling 2)

Genes annotated directly: involved in, IEA (7):
CERS1, GATA5, JUND, STUB1, TNFRSF1A, TNFRSF1B, TRIM63

Further genes annotated to more specific terms (20):
- APLNR (apelin receptor)
- ATP2B4 (ATPase plasma membrane Ca2+ transporting 4)
- CTDP1 (CTD phosphatase 1)
- ERRFI1 (ERBB receptor feedback inhibitor 1)
- FOXO1 (forkhead box O1)
- FOXP1 (forkhead box P1)
- G6PD (glucose-6-phosphate dehydrogenase)
- GSK3A (glycogen synthase kinase 3 alpha)
- LMNA (lamin A/C)
- MIR199A1 (microRNA 199a-1)
- MIR199B (microRNA 199b)
- MIR214 (microRNA 214)
- MIR25 (microRNA 25)
- PAK1 (p21 (RAC1) activated kinase 1)
- PPARA (peroxisome proliferator activated receptor alpha)
- PPARG (peroxisome proliferator activated receptor gamma)
- RGS4 (regulator of G protein signaling 4)
- SMAD3 (SMAD family member 3)
- TOMM70 (translocase of outer mitochondrial membrane 70)
- YY1 (YY1 transcription factor)
